Pseudomonas sp. 'amyloderamosa': curated Gene Ontology annotations
Source: UniProt-GOA
Evidence codes: EXP inferred from experiment

isoamylase activity (molecular function, GO:0019156)
- iam (Isoamylase): enables, EXP PMID:2248978

extracellular region (cellular component, GO:0005576)
- iam: located in, EXP PMID:2248978
